microRNA set: pancreatic juice secretion (GO:0030157)
Species: Homo sapiens
Database: miEAA, GO Annotations indirect mature

microRNAs (32):
hsa-miR-142-3p, hsa-miR-376a-3p, hsa-miR-376b-3p, hsa-miR-320a-3p, hsa-miR-4746-3p, hsa-miR-4517, hsa-miR-146b-5p, hsa-miR-127-5p, hsa-miR-122-5p, hsa-miR-1260b, hsa-miR-122b-5p, hsa-miR-23b-3p, hsa-miR-92b-3p, hsa-miR-4712-3p, hsa-miR-335-5p, hsa-miR-10a-5p, hsa-miR-7153-5p, hsa-miR-744-5p, hsa-miR-4695-3p, hsa-miR-589-5p, hsa-miR-146a-5p, hsa-miR-504-3p, hsa-miR-3976, hsa-miR-539-5p, hsa-miR-4430,
hsa-miR-648, hsa-miR-193b-3p, hsa-miR-421, hsa-miR-423-3p, hsa-miR-3652, hsa-miR-4634, hsa-miR-3135b
